Organism: Homo sapiens
Source: TISSUES (Jensen lab), knowledge channel; confidence from 1 to 5
Aspect: BrendaTissueOBO

Genes annotated directly (1):
- C11orf68 (chromosome 11 open reading frame 68): confidence 4, UniProtKB-RC

Term: mesenchyme
The part of the embryonic mesoderm, consisting of loosely packed, unspecialized cells set in a gelatinous ground substance, from which connective tissue, bone, cartilage, and the circulatory and lymphatic systems develop.
Identifier: BTO:0001393
Parent terms: part of mesoderm
Child terms with annotated genes: mesenchymal cell (1)
